Organism: Homo sapiens
Source: Gene Ontology annotations
Aspect: cellular component
Evidence codes: IBA biological aspect of ancestor; IEA electronic annotation

Genes annotated directly (3):
- EIF3A: part of, IBA; IEA
- EIF3F: part of, IBA; IEA
- EIF3I: part of, IBA; IEA

Genes annotated directly: part of, IEA (4):
EIF3B, EIF3M, EIF3D, EIF3H

GO term: eukaryotic translation initiation factor 3 complex, eIF3m
An eukaryotic translation initiation factor 3 complex that contains the PCI-domain protein eIF3m.
Identifier: GO:0071541
Synonyms: eIF3m-containing eukaryotic translation initiation factor 3 complex
Parent terms: is a eukaryotic translation initiation factor 3 complex
